Organism: Homo sapiens
Source: Probes & Drugs

Targets (5):
- MTOR (mechanistic target of rapamycin kinase): biochemical pActivity 7.86
- PIK3CB (phosphatidylinositol-4,5-bisphosphate 3-kinase catalytic subunit beta): biochemical pActivity 7.02
- PIK3CD (phosphatidylinositol-4,5-bisphosphate 3-kinase catalytic subunit delta): biochemical pActivity 8.62
- PIK3CG (phosphatidylinositol-4,5-bisphosphate 3-kinase catalytic subunit gamma): biochemical pActivity 7.66
- PIK3R1 (phosphoinositide-3-kinase regulatory subunit 1): biochemical pActivity 8.62

Compound: PI3K/mTOR Inhibitor-4
